GO term: positive regulation of phosphatidylserine exposure on apoptotic cell surface
Species: Caenorhabditis elegans
Database: Gene Ontology annotations
Description: Any process that activates or increases the frequency, rate or extent of phosphatidylserine exposure on apoptotic cell surface.
Identifier: GO:1905782
Synonyms: positive regulation of externalization of phosphatidylserine; up regulation of externalization of phosphatidylserine; up regulation of phosphatidylserine exposure on apoptotic cell surface; up-regulation of externalization of phosphatidylserine; up-regulation of phosphatidylserine exposure on apoptotic cell surface; upregulation of externalization of phosphatidylserine
Parent terms: is a positive regulation of phospholipid translocation; is a regulation of phosphatidylserine exposure on apoptotic cell surface
Regulates: positively regulates phosphatidylserine exposure on apoptotic cell surface
Aspect: biological process
Evidence codes: IGI genetic interaction

Genes annotated directly (1):
- wah-1 (Pyr_redox_2 domain-containing protein): involved in, IGI with ced-1 PMID:17401362; IGI with ced-2 PMID:17401362
